GO term: positive regulation of cell cycle
Species: Saccharomyces cerevisiae S288C
Database: Gene Ontology annotations
Description: Any process that activates or increases the rate or extent of progression through the cell cycle.
Identifier: GO:0045787
Synonyms: positive regulation of cell cycle progression; positive regulation of progression through cell cycle; up regulation of progression through cell cycle; up-regulation of progression through cell cycle; upregulation of progression through cell cycle
Parent terms: is a positive regulation of cellular process; is a regulation of cell cycle
Regulates: positively regulates cell cycle
Child terms with annotated genes: positive regulation of mitotic cell cycle (48); positive regulation of meiotic cell cycle (12); positive regulation of cell cycle process (94)
Aspect: biological process
Evidence codes: IMP mutant phenotype

Genes annotated directly (2):
- CWC2 (active spliceosome conformation promoter CWC2): involved in, IMP PMID:19435883
- NME1 (ncRNA): involved in, IMP PMID:12136008

Further genes annotated to more specific terms (95):
- FKH2 (forkhead family transcription factor FKH2)
- ESP1 (separase)
- NBL1 (borealin)
- HOP1 (Hop1p)
- APC2 (anaphase promoting complex subunit 2)
- CDC5 (polo kinase CDC5)
- IRC15 (Irc15p)
- DBF4 (protein serine/threonine kinase activating protein DBF4)
- SPO13 (Spo13p)
- SPS1 (putative serine/threonine protein kinase SPS1)
- IGO1 (phosphatase regulator)
- TUS1 (Rho family guanine nucleotide exchange factor TUS1)
- CDC25 (Ras family guanine nucleotide exchange factor CDC25)
- CLB2 (B-type cyclin CLB2)
- ASF1 (nucleosome assembly factor ASF1)
- CLN2 (cyclin CLN2)
- CPR1 (peptidylprolyl isomerase CPR1)
- SPO12 (Spo12p)
- APC5 (anaphase promoting complex subunit 5)
- RHO1 (Rho family GTPase RHO1)
- HSL7 (protein arginine N-methyltransferase)
- WHI5 (transcriptional repressor WHI5)
- NDJ1 (Ndj1p)
- RIM15 (protein kinase RIM15)
- CLB5 (B-type cyclin CLB5)
- ASK1 (Ask1p)
- CLB1 (B-type cyclin CLB1)
- FMP45 (Fmp45p)
- APC11 (anaphase promoting complex subunit 11)
- MAD1 (coiled-coil domain-containing protein MAD1)
- SDA1 (Sda1p)
- FIN1 (Fin1p)
- GID8 (glucose-induced degradation complex subunit GID8)
- RIM101 (alkaline-responsive transcriptional regulator RIM101)
- KSS1 (mitogen-activated serine/threonine-protein kinase KSS1)
- SWI6 (transcriptional regulator SWI6)
- SET1 (histone methyltransferase SET1)
- CLN1 (cyclin CLN1)
- CCR4 (CCR4-NOT core exoribonuclease subunit CCR4)
- BIR1 (survivin)
- CLB4 (B-type cyclin CLB4)
- FKH1 (forkhead family transcription factor FKH1)
- SPO77 (Spo77p)
- SLI15 (Sli15p)
- CDC16 (anaphase promoting complex subunit CDC16)
- LTE1 (mitotic regulator LTE1)
- NUD1 (Nud1p)
- ZDS1 (Zds1p)
- REF2 (RNA-processing protein REF2)
- DAD2 (Dad2p)
- DAD1 (Dad1p)
- CDC7 (serine/threonine protein kinase CDC7)
- ZDS2 (Zds2p)
- TEM1 (Ras family GTPase TEM1)
- CDC23 (anaphase promoting complex subunit CDC23)
- DAM1 (Dam1p)
- PPH3 (phosphoprotein phosphatase PP4 catalytic subunit PPH3)
- SPC34 (Spc34p)
- UFD2 (ubiquitin-ubiquitin ligase UFD2)
- DCR2 (phosphoprotein phosphatase)
- WHI2 (Whi2p)
- PSY2 (Psy2p)
- ASA1 (Asa1p)
- CLB6 (B-type cyclin CLB6)
- GLC7 (type 1 serine/threonine-protein phosphatase catalytic subunit GLC7)
- CDC20 (ubiquitin-protein transferase activating protein CDC20)
- AMA1 (Ama1p)
- CDH1 (Cdh1p)
- CDC28 (cyclin-dependent serine/threonine-protein kinase CDC28)
- MSA1 (Msa1p)
- ROM2 (Rho family guanine nucleotide exchange factor ROM2)
- MIH1 (putative tyrosine protein phosphatase MIH1)
- SLT2 (mitogen-activated serine/threonine-protein kinase SLT2)
- WHI3 (mRNA-binding protein WHI3)
- SLK19 (Slk19p)
- EDE1 (Ede1p)
- HSK3 (Hsk3p)
- DUO1 (Duo1p)
- IPL1 (aurora kinase)
- MND2 (Mnd2p)
- SGO1 (Sgo1p)
- DAD4 (Dad4p)
- CDC15 (serine/threonine protein kinase CDC15)
- RAD53 (serine/threonine/tyrosine protein kinase RAD53)
- XRN1 (chromatin-binding exonuclease XRN1)
- CLN3 (cyclin CLN3)
- CDC55 (protein phosphatase 2A regulatory subunit CDC55)
- DAD3 (Dad3p)
- CDC14 (phosphoprotein phosphatase CDC14)
- AIM44 (Aim44p)
- PSY4 (Psy4p)
- SPC19 (Spc19p)
- CLB3 (B-type cyclin CLB3)
- CYS4 (cystathionine beta-synthase CYS4)
- IGO2 (phosphatase regulator)
